Megakaryocyte:Undefined
Homo sapiens, Enrichr library CellMarker Augmented 2021

Set type: marker genes of a cell type
Resource: http://biocc.hrbmu.edu.cn/CellMarker/

Genes (16):
- CD9 (CD9 molecule)
- GP1BA (glycoprotein Ib platelet subunit alpha)
- GP1BB (glycoprotein Ib platelet subunit beta)
- GP5 (glycoprotein V platelet)
- GP9 (glycoprotein IX platelet)
- IL3RA (interleukin 3 receptor subunit alpha)
- ITGA2B (integrin subunit alpha 2b)
- ITGA6 (integrin subunit alpha 6)
- ITGAV (integrin subunit alpha V)
- ITGB3 (integrin subunit beta 3)
- MPL (MPL proto-oncogene, thrombopoietin receptor)
- NECTIN2 (nectin cell adhesion molecule 2)
- PECAM1 (platelet and endothelial cell adhesion molecule 1)
- POU5F1 (POU class 5 homeobox 1)
- SELP (selectin P)
- SOX2 (SRY-box transcription factor 2)
